microRNA set: ghrelin secretion (GO:0036321)
Species: Homo sapiens
Database: miEAA, GO Annotations indirect mature

microRNAs (33):
hsa-miR-1224-3p, hsa-miR-125a-3p, hsa-miR-142-5p, hsa-miR-150-5p, hsa-miR-186-3p, hsa-miR-3065-5p, hsa-miR-3130-3p, hsa-miR-3190-5p, hsa-miR-340-5p, hsa-miR-3692-5p, hsa-miR-378a-5p, hsa-miR-3926, hsa-miR-3934-5p, hsa-miR-4731-5p, hsa-miR-500a-3p, hsa-miR-500a-5p, hsa-miR-501-5p, hsa-miR-5089-5p, hsa-miR-548av-3p, hsa-miR-548s, hsa-miR-5589-5p, hsa-miR-5590-3p, hsa-miR-619-5p, hsa-miR-640, hsa-miR-6506-5p,
hsa-miR-6765-3p, hsa-miR-6778-3p, hsa-miR-6790-3p, hsa-miR-6804-3p, hsa-miR-6821-3p, hsa-miR-7-1-3p, hsa-miR-7-2-3p, hsa-miR-764
